Organism: Macaca mulatta
Source: Gene Ontology annotations
Aspect: molecular function
Evidence codes: IBA biological aspect of ancestor; IEA electronic annotation

Genes annotated directly (7):
- SLC66A1 (solute carrier family 66 member 1): enables, IBA; IEA
- TMEM44 (transmembrane protein 44): enables, IBA
- SLC25A2 (solute carrier family 25 member 2): enables, IEA
- SLC7A2 (solute carrier family 7 member 2): enables, IBA
- SLC7A3 (solute carrier family 7 member 3): enables, IEA
- SLC7A1 (solute carrier family 7 member 1): enables, IBA; IEA
- SLC66A1L (solute carrier family 66 member 1 like): enables, IBA

Further genes annotated to more specific terms (2):
- SLC25A29 (solute carrier family 25 member 29)
- SLC7A6 (solute carrier family 7 member 6)

GO term: L-lysine transmembrane transporter activity
Enables the transfer of L-lysine from one side of a membrane to the other. L-lysine is 2,6-diaminohexanoic acid.
Identifier: GO:0015189
Parent terms: is a basic amino acid transmembrane transporter activity; is a L-amino acid transmembrane transporter activity
Child terms with annotated genes: high-affinity lysine transmembrane transporter activity (1); L-lysine:L-arginine antiporter activity (1)
